Set: PC(P-18:1(11Z)/20:5(5Z,8Z,11Z,14Z,17Z))
Species: Homo sapiens
Database: Harmonizome dataset HMDB Metabolites of Enzymes
Link: http://www.hmdb.ca/metabolites/HMDB11288
Set type: metabolite
Association: protein-metabolite associations by manual literature curation
Measurement: association by literature curation

Genes (72):
PLA2G10, PLA2G1B, PLA2G2C, ATP8B2, PLA2G5, PLA2G2A, ATP11B, ATP8B3, PLA2G4B, PLA2G3, BDH1, MOGAT2, PLD2, PLD1, PLA2G4F, PLA2G2E, PLD4, ATP10D, PLD6, PLD3, ATP11C, PLCD3, PLA2G4C, CHPT1, ATP8B4,
PNPLA6, ATP8A1, PEMT, PLTP, LRAT, SGMS2, PLSCR4, PLSCR3, ABCB4, ATP8A2, PITPNA, PLSCR1, ATP8B1, CHKA, PEBP1, PITPNB, SGMS1, PLA2G6, SCGB1A1, PLA2G12A, PCTP, PLB1, PCYT1A, PEBP4, PLA2G2D,
LCAT, PITPNM3, ARFGAP1, APOA5, PLA2G4E, LPCAT1, PLA2G4A, PLA2G4D, ATP10A, LPCAT3, PCYT1B, PLA2G2F, ATP11A, PITPNM1, CEPT1, PLSCR5, ATP9A, ATP10B, PLSCR2, PTDSS1, PITPNM2, LPCAT2
